Organism: Homo sapiens
Source: ChEA3 tissue library, skin
Content: genes co-expressed with the factor in samples of this tissue

Co-expressed genes (300):
MED28P2, RP11-320L11.2, ACAP3, NCOR1P2, CYGB, IRX1P1, AP5Z1, USF2, PLXNB1, RP11-655B23.1, KIFC2, RP11-12A2.1, AKR1B10P1, RTN4RL1, AMDHD2, RNPEPL1, SFTPC, TSC22D4, SH3GLB2, ULK3, ST3GAL4, RP11-403P17.5, MAP3K11, TNK2, TNFRSF14,
RP11-455B2.9, SPSB3, PLEKHM2, NAPA, PPFIA3, RP11-5A19.5, PPP1R37, MMP17, TEPSIN, TMEM259, CTSD, RAB40C, CITED1, LDB1, TMCC2, EML3, STARD3, MFSD12, MIB2, MAP3K6, ATG4D, WDR81, SEMA6C, ANO8, SNRNP70,
TSNARE1, IGSF8, PLEKHN1, ZNF316, SOX10, CORO7, DGKQ, DNAJB2, TOLLIP, SSTR4, REXO1, MBD6, KCTD15, CLCN7, MSC, HMG20B, BAIAP2, ABHD17A, RPSAP33, HIP1R, WBP2, CELF6, CRTC2, EFNA3, RPL23AP11,
UPF3AP3, SEPTIN5, HMGN1P30, ERF, ANAPC2, DPP7, ABTB1, RP11-59K5.1, ULK1, FAM53B, SCRIB, YPEL3, CIC, FBRS, ZBTB7B, SLC6A8, WDTC1, MST1P2, CEP170B, CYB561A3, FBXW5, HDAC5, MINK1, ZMIZ2, LMNTD2,
CARMIL3, C8G, INF2, STAT6, NGEF, ANO9, HS3ST6, OVGP1, HDAC10, SMPD2, HGS, SLC27A4, CDC42BPG, RP4-785J1.1, RP11-831F12.4, MTCO3P1, RP11-26J3.4, FLYWCH1, HRH2, PRMT5P1, CRIP2, RAPGEFL1, TOM1L2, ZNF863P, PIM3,
THEM5, AGAP3, RALGDS, ZSWIM8, BMF, ATF6B, ADAT3, TOM1, SACK1G, VPS37C, MAPRE3, ENGASE, PARP10, GRK2, ATG2A, FOXN1, NAPRT, PPP1R12C, UAP1L1, KMT2B, MAEA, GIT1, PWWP2B, EPHB6, HPCAL1,
ZNF385A, HR, GRN, VSTM2B, TBC1D10A, NPIPA1, NRTN, RP11-50D9.4, FZR1, IL17RC, RP11-299J3.6, PSD2, RARG, CCL3, RP11-175E9.2, GIGYF1, HSF4, MTCO3P40, MYO5BP3, CLASRP, PLEKHG5, SBF1, RAI1, TAF6L, ZFTRAF1,
EIF4A2P2, FAM193B, DNM2, GNB2, LTBP4, LA16C-360H6.2, IGHMBP2, PPP2R5B, USP20, CYTH2, NAGLU, UNK, PPP1R13L, ARHGEF10L, GOLGA7B, STK11IP, ZDHHC1, CEMP1, PITPNM2, ZNF653, WASH6P, TELO2, CENPT, ATP6V0C, HECTD3,
ADAM15, TRAPPC14, SLC66A2, TLE5, BAG6, RELA, CORO1B, TRIM3, RGL2, TMEM63B, RP11-54O7.10, ARHGAP33, EPS8L2, STK11, HS1BP3, GRAMD4, PFKL, AP5B1, NHLRC4, ZNF276, CAMSAP3, UQCRBP2, LEMD2, REEP4, RP11-295K3.1,
CABLES1, SGSM2, FAM229A, FHIP2B, CLUH, RAB11B, RP11-81M19.3, TMEM79, PKP3, EVPL, C1orf159, FNDC11, MAP1LC3A, C2CD4D, ARHGEF4, ABHD12, PLD2, PTPN23, ATG16L2, MXD4, TPRN, NCOR1P1, PCP2, ATP6AP1, FNDC10,
VIPR1, RP11-2C24.9, RGS12, B3GAT3, CTDSP1, DYRK1B, SLC23A2, RNF31, TBC1D3L, SLURP1, TMEM184A, CCDC61, PKP1, ACADVL, RUNX3, CNPPD1, HSPB1, SBNO2, GIPC1, RP11-28B23.1, VGLL4, INTS11, LDLRAP1, TRIM62, MARK2,
BRD1, FURIN, ATG9B, PLEKHH3, AL513122.2, LGALS3, KAT2A, RTN2, PI4KB, CTDP1, SLC37A1, MFSD2A, CC2D1A, LZTS2, SPATA2L, XXCOS-LUCA11.5, KRT78, PHC2, DOCK6, TRIM47, MYO18A, LYPD3, ZDHHC18, ABCD1, PGAP3

Transcription factor: TFAP2E (transcription factor AP-2 epsilon)
